# Zfp64 (zinc finger protein 64)

Organism: Mus musculus
Source: TransmiR v3, ChIP-seq

Level 1: binding at a predicted promoter (4):
mmu-mir-101c, mmu-mir-148b, mmu-mir-350, mmu-mir-6236
